tRNA-containing ribonucleoprotein complex export from nucleus (GO:0071431)
Saccharomyces cerevisiae, YeastEnrichr library GO Biological Process 2018

Set type: genes annotated to a Gene Ontology biological process

Genes (14):
CEX1 LOS1 NSP1 NUP116 NUP133 NUP145 NUP49 RNA1 SOL1 SOL2 TEF1 TEF2 UTP22 UTP8
